Organism: Mus musculus (genes given as human orthologs)
Source: Harmonizome dataset MPO Gene-Phenotype Associations
Set type: phenotype
Association: gene-phenotype associations from phenotyping studies of knockout mice
Measurement: association by various assays depending on phenotype

Genes (11):
AFDN, FGF8, LDB1, LEFTY2, MESP1, MESP2, MTERF4, OTX2, PDPK1, TCF7L1, TFB1M

Gene list: absent heart
absence of the hollow, muscular organ that maintains the circulation of the blood (Mammalian Phenotype Ontology, MP_0011388)
Link: http://www.informatics.jax.org/searches/Phat.cgi?id=MP:0011388
